# heat sensitivity: increased (radicicol)

Organism: Saccharomyces cerevisiae S288C
Source: Saccharomyces Genome Database phenotype annotations

Genes whose perturbation gives this phenotype (1):
- HSP82 (Hsp90 family chaperone HSP82): reduction of function, classical genetics, elevated (37°C), inviable PMID:32139682

Parent terms: is a heat sensitivity: increased
